MRPL28
Homo sapiens, miEAA, miRTarBase mature

microRNAs (2):
- hsa-miR-30a-5p
- hsa-miR-148b-3p
